# HYDATIDIFORM MOLE, RECURRENT, 1

Organism: Homo sapiens
Source: DisGeNET, all sources
Class: Disease or Syndrome

Score 0.3 or more (1):
NLRP7

Score 0.1 to 0.3 (1):
- CDKN1C (cyclin dependent kinase inhibitor 1C)

Score below 0.1, mostly text-mined (64):
CIB2, CORO1A, H3P47, ERBB2, TP53, KHDC3L, LEP, LGALS1, MEFV, PLAGL1, VEGFA, CNMD, HYMAI, ABO, NR0B1, AKT1, APOB, BDNF, CASP10, FLVCR2, CDH11, CHM, CSF1, EGF, EGFR,
FTL, GH1, HIC1, HLA-A, HLA-DOA, IGF1, IGF2, IGFBP1, IGH, ITGB1, KRT31, MAP3K1, MMP2, NME1, PAK1, PPARG, PSG5, PSG6, PSMB9, PTEN, SOX2, SPP1, STAT3, TH, TIMP3,
ZBTB16, PSCA, TNFSF14, SRGAP3, PPP1R13L, SRGAP2, PDCD4, HPSE2, NANOG, ZACN, MIR21, PSG8, MIR196B, PSG10P

UMLS: C3463897
